# (R)-carnitine transmembrane transporter activity

Organism: Sus scrofa
Source: Gene Ontology annotations
Aspect: molecular function
Evidence codes: IBA biological aspect of ancestor; IEA electronic annotation; ISS sequence or structural similarity

Enables the transfer of (R)-carnitine from one side of a membrane to the other.

Genes annotated directly (3):
- SLC22A1 (solute carrier family 22 member 1): enables, IEA; ISS
- SLC22A5 (solute carrier family 22 member 5): enables, IEA
- SLC6A14 (solute carrier family 6 member 14): enables, IBA

Identifier: GO:1901235
Parent terms: is a carnitine transmembrane transporter activity
